Organism: Homo sapiens
Source: GenCC gene-disease validity submissions

Genes (1):
- HK1 (hexokinase 1): moderate (autosomal dominant, Ambry Genetics); strong (autosomal dominant, Labcorp Genetics (formerly Invitae)) PMID:25190649 PMID:25316723; limited (autosomal dominant, G2P) PMID:25190649 PMID:25316723; strong (autosomal dominant, PanelApp Australia) PMID:7655856 PMID:12393545

Disease: retinitis pigmentosa 79
Identifier: MONDO:0044320
